Organism: Mus musculus
Source: miEAA, GO Annotations indirect mature

microRNAs (5):
- mmu-miR-15a-5p
- mmu-miR-669n
- mmu-miR-1199-5p
- mmu-miR-34b-5p
- mmu-miR-9-5p

microRNA set: regulation of kinetochore assembly (GO:0090234)
